Gene list: Absent Semicircular Canals MP:0000036
Species: Mus musculus
Database: Enrichr library MGI Mammalian Phenotype Level 4 2024
Set type: genes associated with a phenotype
Resource: http://www.informatics.jax.org/

Genes (12):
Dlx5, Fign, Gata3, Hmx2, Hmx3, Hoxa1, Tbx1, Lmo4, Lmx1a, Otx1, Six1, Slc25a13
